Organism: Mus musculus
Source: Enrichr library MGI Mammalian Phenotype 2017
Set type: genes associated with a phenotype

Genes (43):
- Aip (aryl-hydrocarbon receptor-interacting protein)
- Alx4 (aristaless-like homeobox 4)
- Arhgap35 (Rho GTPase activating protein 35)
- Bmp4 (bone morphogenetic protein 4)
- Cald1 (caldesmon 1)
- Calr (calreticulin)
- Ccp110 (centriolar coiled coil protein 110)
- Cdkn1c (cyclin dependent kinase inhibitor 1C)
- Chuk (conserved helix-loop-helix ubiquitous kinase)
- Efnb1 (ephrin B1)
- Fendrr (Foxf1 adjacent non-coding developmental regulatory RNA)
- Flna (filamin, alpha)
- Gdf11 (growth differentiation factor 11)
- Gldc (glycine decarboxylase)
- Gli3 (GLI-Kruppel family member GLI3)
- Ift140 (intraflagellar transport 140)
- Ift27 (intraflagellar transport 27)
- Igf2 (insulin-like growth factor 2)
- Lpar4 (lysophosphatidic acid receptor 4)
- Lrp1 (low density lipoprotein receptor-related protein 1)
- Lrp2 (low density lipoprotein receptor-related protein 2)
- Luzp1 (leucine zipper protein 1)
- Mab21l2 (mab-21-like 2)
- Map3k4 (mitogen-activated protein kinase kinase kinase 4)
- Marcks (myristoylated alanine rich protein kinase C substrate)
- Mks1 (MKS transition zone complex subunit 1)
- Ndst1 (N-deacetylase/N-sulfotransferase (heparan glucosaminyl) 1)
- Nuak1 (NUAK family, SNF1-like kinase, 1)
- Pcsk5 (proprotein convertase subtilisin/kexin type 5)
- Podxl (podocalyxin-like)
- Psen1 (presenilin 1)
- Ptch1 (patched 1)
- Ptk7 (PTK7 protein tyrosine kinase 7)
- Rock1 (Rho-associated coiled-coil containing protein kinase 1)
- Rpl38 (ribosomal protein L38)
- Runx1t1 (RUNX1 translocation partner 1)
- Ryr1 (ryanodine receptor 1, skeletal muscle)
- Sec24b (SEC24 homolog B, COPII coat complex component)
- Slc12a5 (solute carrier family 12, member 5)
- Slc32a1 (solute carrier family 32 (GABA vesicular transporter), member 1)
- Sox11 (SRY (sex determining region Y)-box 11)
- Trip11 (thyroid hormone receptor interactor 11)
- Vangl2 (VANGL planar cell polarity 2)

Set: MP:0003052 omphalocele
